Organism: Mus musculus
Source: Gene Ontology annotations
Aspect: biological process
Evidence codes: IMP mutant phenotype

Genes annotated directly (3):
- Cela1 (chymotrypsin-like elastase family, member 1): acts upstream of or within, IMP PMID:17222338
- Nr5a2 (nuclear receptor subfamily 5, group A, member 2): acts upstream of or within, IMP (results in morphogenesis of pancreas) PMID:25063451
- Smo (smoothened, frizzled class receptor): acts upstream of or within, IMP PMID:20185815

Further genes annotated to more specific terms (1):
Prox1

GO term: pancreas morphogenesis
Morphogenesis of the pancreas. Morphogenesis is the process in which anatomical structures are generated and organized.
Identifier: GO:0061113
Parent terms: is a animal organ morphogenesis; part of pancreas development
Child terms with annotated genes: branching involved in pancreas morphogenesis (1)
